Organism: Homo sapiens
Source: Rat Genome Database disease ontology annotations
Evidence codes: EXP inferred from experiment; IAGP association of genotype and phenotype

Genes annotated directly (1):
- NPHP4 (nephrocystin 4): EXP from CTD; IAGP from ClinVar; IAGP from OMIM; 9 more

Disease: Senior-Loken syndrome 4
A Senior-Loken syndrome characterized by the association of the cystic renal disorder nephronophthisis with early-onset retinitis pigmentosa and that has material basis in homozygous mutation in the NPHP4 gene on chromosome 1p36.
Identifier: DOID:0061278
Synonyms: SLSN4
Parent terms: is a Senior-Loken syndrome; is a retinitis pigmentosa
